Organism: Homo sapiens
Source: ChEA3 tissue library, hematopoietic
Content: genes co-expressed with the factor in samples of this tissue

Co-expressed genes (300):
MAGEA9B RP13-77O11.8 SSX15P COLGALT2 CTC-360G5.8 REEP6 YDJC GAGE2A ITPKA TMUB1 LONP1 PKP3 SOHLH1 NOTUM HMGA1P1 HAPLN2 RP11-805F19.4 SEPTIN5 GBX2 GAGE2E OPLAH DUSP13B RHOXF2 RP11-622O11.5 SNCG
FGF21 CBS GAGE12F GAGE12G MAGEA12 KISS1R CHAC1 MAGEA2B PRAME SYNGR3 SLC4A2 PYCR1 FLNC HOXB9 RFPL4B MAGEA6 ASNS VCX3A SLC25A1 CTAG2 VCX3B SDF2L1 FOXD3 CD164L2 MAGEA2
CCNO TMEM247 MAGEA3 TMEM54 VARS1 KLK13 FDXR ECI1 ATF5 DDIT4 SESN2 CCDC116 HDGFL1 MAGEB1 CSAG1 GJD3 RAC3 TRIB3 ALDH1A2 VCX CIMAP1D GDF15 GAGE1 CYP2F2P GRIN2D
BCL2L12 HIC2 CELSR2 HMGA1 LTBP4 MAGEB2 TNNI3 CICP23 AARS1 UBE2S RP11-402P6.12 HEPH AMH CDC45 PAGE1 CDC42EP1 TNNT1 ERICH2 LINGO1 ARHGAP39 IQSEC2 RP11-357K9.2 RP6-186E3.1 CDT1 CTD-2566J3.2
TRIM51BP PAGE5 RP11-152F13.10 SEPTIN2P1 YIF1B AC012512.1 NCOR1P2 SERPINC1 SPRR2D MDK ASNSP1 CPZ CSAG3 CT55 DVL1 ICAM5 KCNH2 RP1-292L20.2 KRT12 CTD-2134P3.2 SPATC1L ROR2 TRIM51EP TUBA3C CBARP
MAGEC1 MTND4P29 RP11-306I1.1 AC234582.2 AC004556.1 NMU RANBP1 RP11-215A19.2 HJV C19orf81 GOLGA2P7 VENTXP3 DLX1 SPDYC FMR1NB FOXA3 OXSM FAM50A CTXN1 VCX2 RP11-259P6.3 TRIM51 HBE1 ABCA3 SARS1
CATSPERZ MIMS3P ARVCF STAR OPN1MW2 GAL AP1S1 SIX5 RHOXF1P3 ARHGEF25 TRAP1 GAGE12C GAGE12D MED15 OR8G3 SSX1 ADAMTS14 LMTK3 RAP2CP1 MRPL41 OR2AT4 AL109923.1 CPED1 GAGE12J ENDOG
DGCR2 RP11-536P16.5 ATP5MF CT47A11 RPL7P49 GDF2 BCAN XAGE1A CSPG5 KRT19P1 COMTD1 ABCB10P4 PKMYT1 CCDC106 NOC2L NAA11 RHOXF1P1 MED15P4 UBAC1 PDAP1 XAGE1B B4GALNT1 SLC25A24P2 NFKBIL1 IL5RA
PASD1 RP11-420C9.1 B4GALNT4 CNOT10 MAGEA1 LSR AC009133.22 JAG2 TRIM51FP CT47A10 CT47A2 CT47A3 CT47A4 CT47A5 CT47A8 CT47A9 ZNF844 VPS37D RP11-555K2.2 MAG USP35 MYBPHL ST6GALNAC1 TUFMP1 ZNF280A
ISL2 UBE2SP2 HMGB3P16 HMX3 KRTCAP3 SLC1A5 WI2-1896O14.1 RPL17P3 OR51B4 CD300A KLK1 RP11-2H8.3 RPL23AP45 PIM1 RNF187 RP11-419C19.1 GTPBP2 MYRF FASTKD4 DNPH1 ETV4 XAGE3 TNFRSF6B SNTA1 RP11-104C4.4
IQCF6 DSCR8 ALG1L13P INHBE RP11-86K22.1 NOC2LP1 RPL37P25 SLC25A24P1 ADAMTSL4 DYNC2I2 PPDPFL RP4-613B23.5 IMPDH1P4 CPLANE2 MZT2A UQCRH ANP32AP1 PES1P1 SHMT2 HOXC9 USP20 TNFRSF8 ASPNAT ARHGAP6 FGFR3
POLRMT MDH2 WBP1LP11 PYCR2 AC006538.4 POLR2CP1 CHCHD2 RP11-191A15.4 MAGEA9 RNASEH1P1 AC103563.3 HIRA COMT RPS2 PCSK9 CYP4F27P RP13-16H11.9 LINC01556 CCDC71L ZNF886P CT45A10 SOX5P1 MEIOB PFDN6 ELK1

Transcription factor: FOXL2 (forkhead box L2)
